Organism: Homo sapiens
Source: Harmonizome
Gene-disease associations curated from genetic association studies

IL4 (il-4 production; disease cluster belonging to disease group immune (Genetic Association Database))
HLA-DQB1, HLA-DRB1 (rheumatoid arthritis, extra-articular; disease cluster belonging to disease group immune (Genetic Association Database))
CRP, UGT1A1 (colorectal neoplasms; intestinal polyps; disease cluster belonging to disease group cancer (Genetic Association Database))
F2, F5 (brain ischemia; foramen ovale, patent; stroke; thrombosis; disease cluster belonging to disease group cardiovascular (Genetic Association Database))
MMP2 (diabetes mellitus; hypersensitivity; psoriasis; disease cluster belonging to disease group metabolic (Genetic Association Database))
TTR (amyloidosis; heart diseases; disease cluster belonging to disease group unknown (Genetic Association Database))
HLA-DQB1, HLA-DRB1 (h. pylori infection; thrombocytopenic purpura, idiopathic; disease cluster belonging to disease group infection (Genetic Association Database))
GSTM1, GSTP1, GSTT1, MTHFR, SERPINE1 (acute lung injury; respiratory distress syndrome, adult; disease cluster belonging to disease group unknown (Genetic Association Database))
APOE, LPL (calcinosis; carotid artery diseases; disease cluster belonging to disease group unknown (Genetic Association Database))
APOE, DRD3, HTR2A, HTR2C (akathisia, drug-induced)
APOE (coronary disease; coronary heart disease; familial type 3 hyperlipoproteinaemia; hyperinsulinism; hyperlipoproteinemia type iii; peripheral vascular diseases; disease cluster belonging to disease group cardiovascular (Genetic Association Database))
ABCA1, APOB, APOE, CETP (dyslipidemias; nephrotic syndrome; disease cluster belonging to disease group metabolic (Genetic Association Database))
TNF (arthritis, juvenile rheumatoid; arthritis, psoriatic; chronic childhood arthritis; psoriatic arthropathy; disease cluster belonging to disease group immune (Genetic Association Database))
ADRB2, IL10, IL4 (hypersensitivity; occupational diseases; disease cluster belonging to disease group immune (Genetic Association Database))
SLC6A3 (striatal dopamine transporter; disease cluster belonging to disease group unknown (Genetic Association Database))
CETP (cardiovascular events in non-smokers; disease cluster belonging to disease group cardiovascular (Genetic Association Database))
GSTM1, GSTT1, XRCC1 (hodgkin disease; neoplasms, radiation-induced; disease cluster belonging to disease group cancer (Genetic Association Database))
HBB (anemia, sickle cell; inflammation; sickle cell anemia; disease cluster belonging to disease group hematological (Genetic Association Database))
ACE (chronic heart failure; disease cluster belonging to disease group cardiovascular (Genetic Association Database))
KIF21A (congenital fibrosis of the extraocular muscles; Congenital non-progressive ophthalmoplegia with multiple extraocular muscle restrictions. Typically, there is ptosis and variable degrees of restriction of horizontal and vertical eye movements. (Human Phenotype Ontology, HP_0001491))
APOC3, APOE, PPARA (triglycerides; insulin; lipoproteins; apob; apoc-iii; disease cluster belonging to disease group metabolic (Genetic Association Database))
GLI2 (pituitary anomalies and holoprosencephaly-like features.; disease cluster belonging to disease group other (Genetic Association Database))
SOX6 (obesity and osteoporosis; disease cluster belonging to disease group metabolic (Genetic Association Database))
CCR5 (cross infection; hepatitis b; hepatitis c; hiv infections; hiv seropositivity; occupational diseases; disease cluster belonging to disease group infection (Genetic Association Database))
CNR1 (p300 event-related potential; disease cluster belonging to disease group other (Genetic Association Database))
ACE (albuminuria; diabetes mellitus, insulin-dependent; diabetes mellitus, type 1; hyperglycemia; disease cluster belonging to disease group unknown (Genetic Association Database))
CD14, IL10 (pancreatitis; sepsis; disease cluster belonging to disease group immune (Genetic Association Database))
NOD2 (crohn disease; crohn's disease; intestinal obstruction; disease cluster belonging to disease group immune (Genetic Association Database))
CYP2C19, CYP2C9, CYP2E1, DPYD (cholesterol, hdl; diabetes, type 2; blood pressure, arterial; liver disease; periodontitis; acenocoumarol response; acetaldehyde;; disease cluster belonging to disease group metabolic (Genetic Association Database))
GJB2, NR4A2 (deafness; hearing loss, sensorineural; disease cluster belonging to disease group other (Genetic Association Database))

Collection: GAD Gene-Disease Associations
